# multiple epiphyseal dysplasia 4

Organism: Danio rerio
Source: Alliance of Genome Resources disease annotations
Evidence codes: IEA electronic annotation

A multiple epiphyseal dysplasia that has material basis in homozygous mutation in the SLC26A2 gene on chromosome 5q32.

Associated genes (1):
- slc26a2 (solute carrier family 26 member 2): implicated via orthology, IEA based on SLC26A2 (Hsa)

Identifier: DOID:0070300
Synonyms: autosomal recessive multiple epiphyseal dysplasia; EDM4; MED4; MULTIPLE EPIPHYSEAL DYSPLASIA TYPE 4; multiple epiphyseal dysplasia with bilateral patellae; multiple epiphyseal dysplasia with bilayered patellae
Parent terms: is a autosomal recessive disease; is a multiple epiphyseal dysplasia
